ZNF773 (zinc finger protein 773)
Homo sapiens, ChEA3 tissue library, cervix

Content: genes co-expressed with the factor in samples of this tissue

Co-expressed genes (300):
RP11-507M3.1, WASHC2FP, TUBA3E, TRGV3, STARD5, KCNJ13, AMY1B, SASH3, NBPF3, HLA-L, OOSP1, SUGT1P3, AC108938.5, ADH1B, RP11-89K11.1, SLC16A12, XX-FW81066F1.2, ZC3H6, CAMK2A, DNM1P51, PKD1L3, KCNC2, RP11-111F5.5, ACKR5, TAC4,
ENPP7P1, NKD1, AC092835.2, ENO4, RP11-1277A3.2, FXYD6, CAPN3, RP11-119D9.4, CSPG4P11, RP11-848P1.9, ALG1L2, SRP54-AS1, WFIKKN2, SPAAR, BEAN1, RP11-84A14.6, DAAM2, RPL23AP34, ZFP90, TP53TG3D, TEX21P, LAMP5, XKR5, ZFP92, YTHDF3,
UGT2B7, IQUB, ACSM5, AC244489.1, ASXL3, CYP4A11, TRIL, OR7E47P, WEE2, TNNI3K, RP11-50E11.2, ADRB3, RP11-248C1.3, RP11-69H7.2, RP11-266K4.1, CLVS2, AC097374.2, PLGLB1, ADH1A, SUGT1, LMOD1, IGSF22, DPYS, SPTLC1P1, TREH,
TPTE2P1, SSPN, ERICH6, OR7E13P, TET1, ARSL, SLC9C2, RAB6C-AS1, CCL27, PDZK1P1, ETNK2, RP11-353N4.5, C1QTNF9, GLUD2, SMIM10L2A, RP11-611L7.2, ANKRD6, FAM90A1, RFLNA, TEX26, RP11-402P6.9, RP1, INHCAP, RAI2, CH17-13I23.3,
RP11-301M17.1, GS1-259H13.13, RP11-77K12.5, LINC02881, RNASE4, RP11-204M4.2, RP11-505K9.4, RP11-98L12.2, PFN1P10, FIGNL2, GDF7, LRCOL1, AC004381.8, PRKG1, CTD-2666L21.1, RP11-1223D19.2, ACSM1, PAH, CYP4F25P, CCDC196, NRXN1, ABCB4, RBBP4P2, TTC36, BP-2171C21.2,
RPS3AP34, NPPA, ZCCHC12, RTL1, DEFB109D, CFTR, GRM5, LCE3D, RP11-478C6.2, NTF3, RP11-182J1.14, CA3, GPAA1P1, ENPP7P4, RP11-166N6.3, TPBGL, LGR5, RP11-73B2.6, RP11-574E24.3, AC055876.1, UBE2Q2P16, FGF14, FAM90A26, ADH1C, TDH,
RP11-522B15.6, RP11-481L19.2, GPR79P, CSNK2A3, OR7E101P, RP11-495P10.10, TRIM26BP, H3-7, THBS4, FXYD2, CSPG4P5, ENDOU, RAB44, GUCY2C, BMS1P21, HMGN2P15, TMC3, RIMBP2, RP11-15B24.3, MTTP, RP5-937E21.8, LINC02572, RP11-211N8.3, RPSAP41, H3P4,
BLID, SAA2-SAA4, RP11-885B4.2, FER1L6, MS4A15, RP11-454P7.3, TM4SF18, RP3-454G6.2, SYT14P1, CFAP47, OR5BK1P, AC016582.2, BMS1P7, FUT4, PGAM2, TSSK1B, OR52V1P, ANKRD20A5P, AC096579.13, XX-CR54.1, PTP4A1P6, RP11-613H2.1, DEFB109A, AKAP17BP, RP11-369J21.13,
PLAC9, ADAMTS19, ZNF705A, MRPL35P3, PNOC, AC130709.1, RPL23AP49, UBE2Q2P6, CDX1, PGBD4P3, DES, NUS1P2, RP11-65B7.2, DIRC3, RGS5, SLC38A3, CRHBP, MGAM2, SLC5A1, CROCC2, SFTA2, CADM3, RP11-402G3.5, AC007875.2, FMO2,
RSU1P3, RP11-119J18.1, PRSS2, HCG22, PRAC2, RP6-24A23.6, ACSM5P1, FAM238A, PRSS51, REG3A, DEFB109B, CEACAM20, PARP4P3, CTD-2285G11.1, OR2A1, ERLEC1P1, OR5BT1P, RNF186, IGKJ2, CLDN34, TUBA3D, TRBV27, UGT2A3, ZCCHC18, TRGV1,
CCDC179, FXYD6-FXYD2, MUC22, ZNF727, MYCN, CDR1, ANTXRLP1, RP11-382B18.5, MYOT, AC023908.1, UBE2Q2P11, RP11-844P9.2, RP11-262H14.11, MUCL3, RP11-113C12.4, RP11-433C9.3, IGKJ1, RP11-322N21.2, CILP, RP1-131F15.2, CLSTN2, FAM3D, AC005779.2, RP11-475I24.9, CRNN,
MRPL42P4, ACR, TSPEAR, ERICH3, RP4-809F18.1, SIGLEC17P, RNY4P13, TMEM191B, RP11-481L19.3, PPP1R2P2, MYBPC1, EVX1, CD27, GOLGA8M, LDC1P, RP11-404P21.9, ADAM20P1, IDSP1, RP11-100G15.10, FEZF2, CCM2L, DLGAP2, AC131097.4, NEFL, RP11-1036E20.7
